Organism: Homo sapiens
Source: Harmonizome dataset GO Molecular Function Annotations 2025
Set type: molecular function
Association: gene-molecular function associations from curated gene annotations
Measurement: association by literature curation

Genes (25):
ABITRAM, ABL1, ABL2, COBL, CORO1A, LIMA1, LMOD2, LMOD3, MRTFA, MTSS1, MYL2, MYL3, MYL4, NANOS3, PFN1, PFN2, PFN4, PRKCE, TMSB10, TMSB15B, TMSB15C, TMSB4X, TMSB4Y, TWF1, TWF2

Gene list: actin monomer binding
Interacting selectively and non-covalently with monomeric actin, also known as G-actin. (Gene Ontology, GO_0003785)
Link: http://amigo.geneontology.org/amigo/term/GO:0003785
